# NRP2 (neuropilin 2)

Organism: Homo sapiens
Source: TransmiR v3, ChIP-seq

Level 1: binding at a predicted promoter (8):
hsa-mir-10396b, hsa-mir-10401, hsa-mir-12136, hsa-mir-3648-1, hsa-mir-6724-1, hsa-mir-6724-2, hsa-mir-6724-3, hsa-mir-6724-4
